Factor: CEBPB (CCAAT enhancer binding protein beta) (part 1 of 13)
Species: Homo sapiens
Database: GTRD 20.06
Method: at least one ChIP-seq meta-cluster of the factor in the promoter, -1000 to +100 bp from the transcription start site

Bound genes (32147):
5S_rRNA, 7SK, A1BG, A1CF, A2M, A2M-AS1, A2ML1, A2MP1, A3GALT2, A4GALT, AAAS, AACS, AACSP1, AADAC, AADACL2, AADACP1, AADAT, AAGAB, AAK1, AAMDC, AAMP, AANAT, AAR2, AARS1, AARS1P1,
AARS2, AARSD1, AASDH, AASDHPPT, AASS, AATBC, AATF, ABALON, ABAT, ABCA1, ABCA10, ABCA11P, ABCA13, ABCA15P, ABCA17P, ABCA2, ABCA3, ABCA4, ABCA5, ABCA6, ABCA7, ABCA8, ABCA9, ABCA9-AS1, ABCB1,
ABCB10, ABCB11, ABCB4, ABCB5, ABCB6, ABCB7, ABCB8, ABCB9, ABCC1, ABCC10, ABCC11, ABCC12, ABCC13, ABCC2, ABCC3, ABCC4, ABCC5, ABCC5-AS1, ABCC6, ABCC6P1, ABCC8, ABCD1, ABCD2, ABCD3, ABCE1,
ABCE1P1, ABCF1, ABCF2, ABCF2P2, ABCF3, ABCG1, ABCG2, ABCG4, ABHD1, ABHD10, ABHD11, ABHD12, ABHD12B, ABHD13, ABHD14A, ABHD14A-ACY1, ABHD14B, ABHD15, ABHD16A, ABHD17A, ABHD17B, ABHD17C, ABHD18, ABHD2, ABHD3,
ABHD4, ABHD5, ABHD6, ABHD8, ABI1, ABI2, ABI3, ABI3BP, ABITRAM, ABL1, ABL2, ABLIM1, ABLIM2, ABLIM3, ABR, ABRA, ABRACL, ABRAXAS1, ABRAXAS1P1, ABT1, ABTB1, ABTB2, ABTB3, AC000041.2, AC000067.1,
AC000123.1, AC000403.1, AC001226.1, AC002044.1, AC002064.1, AC002064.2, AC002091.1, AC002128.2, AC002310.2, AC002310.4, AC002386.1, AC002398.1, AC002428.1, AC002456.1, AC002465.1, AC002470.1, AC002472.1, AC002480.1, AC002480.2, AC002480.4, AC002511.1, AC002550.1, AC002553.1, AC002563.1, AC003035.2,
AC003043.1, AC003092.1, AC003092.2, AC003102.1, AC003666.1, AC003682.1, AC003685.1, AC003687.1, AC003973.1, AC003982.1, AC003986.3, AC003988.1, AC003991.1, AC004014.1, AC004023.1, AC004052.1, AC004053.1, AC004054.1, AC004080.2, AC004147.1, AC004156.1, AC004160.1, AC004223.2, AC004231.3, AC004233.1,
AC004233.2, AC004241.3, AC004241.4, AC004253.1, AC004449.1, AC004466.3, AC004471.1, AC004477.2, AC004477.3, AC004528.1, AC004543.1, AC004594.1, AC004672.2, AC004702.1, AC004754.1, AC004771.3, AC004771.4, AC004801.5, AC004803.1, AC004817.3, AC004825.2, AC004832.4, AC004832.5, AC004837.2, AC004839.2,
AC004852.2, AC004869.2, AC004870.2, AC004870.4, AC004875.1, AC004888.1, AC004895.1, AC004908.2, AC004908.3, AC004917.1, AC004930.1, AC004943.1, AC004946.2, AC004982.1, AC005008.2, AC005013.1, AC005021.1, AC005034.3, AC005034.5, AC005042.2, AC005046.1, AC005072.1, AC005154.3, AC005154.4, AC005160.1,
AC005162.2, AC005180.1, AC005229.4, AC005244.2, AC005256.1, AC005261.3, AC005280.1, AC005288.1, AC005304.2, AC005306.1, AC005323.1, AC005330.1, AC005332.1, AC005332.2, AC005332.3, AC005332.4, AC005332.7, AC005342.1, AC005342.2, AC005355.1, AC005379.1, AC005381.1, AC005383.1, AC005392.1, AC005393.1,
AC005410.2, AC005479.2, AC005486.1, AC005520.5, AC005523.1, AC005537.1, AC005540.1, AC005544.1, AC005546.1, AC005562.1, AC005606.1, AC005606.2, AC005609.4, AC005614.1, AC005616.1, AC005632.3, AC005674.2, AC005696.1, AC005703.2, AC005725.1, AC005726.5, AC005736.2, AC005746.1, AC005746.2, AC005746.3,
AC005759.1, AC005776.2, AC005779.2, AC005785.1, AC005786.2, AC005823.1, AC005828.2, AC005828.3, AC005828.4, AC005832.1, AC005837.4, AC005840.2, AC005841.1, AC005845.1, AC005863.1, AC005884.2, AC005899.8, AC005906.2, AC005908.2, AC005909.1, AC005912.2, AC005920.1, AC005920.4, AC005921.2, AC005944.1,
AC005954.2, AC005972.1, AC005972.3, AC006003.1, AC006019.2, AC006026.3, AC006027.1, AC006037.1, AC006042.4, AC006058.3, AC006076.1, AC006116.5, AC006116.9, AC006148.1, AC006159.1, AC006159.2, AC006213.2, AC006213.4, AC006213.5, AC006249.1, AC006270.1, AC006296.2, AC006305.1, AC006305.2, AC006372.2,
AC006435.1, AC006441.1, AC006441.4, AC006449.1, AC006449.6, AC006458.1, AC006460.1, AC006482.1, AC006483.2, AC006504.7, AC006511.4, AC006557.3, AC006566.1, AC006581.1, AC006946.3, AC006947.1, AC006960.2, AC006967.2, AC006974.2, AC007014.1, AC007014.2, AC007029.1, AC007036.1, AC007036.3, AC007064.2,
AC007100.1, AC007106.1, AC007114.2, AC007193.2, AC007218.1, AC007221.1, AC007228.1, AC007249.1, AC007250.1, AC007278.1, AC007278.2, AC007298.1, AC007314.1, AC007333.1, AC007336.2, AC007342.1, AC007347.1, AC007349.1, AC007349.3, AC007370.1, AC007375.3, AC007378.1, AC007383.3, AC007384.1, AC007403.1,
AC007405.3, AC007423.1, AC007448.3, AC007463.1, AC007491.1, AC007493.2, AC007494.2, AC007496.1, AC007496.2, AC007497.1, AC007527.2, AC007529.1, AC007529.2, AC007557.3, AC007566.1, AC007570.1, AC007601.2, AC007620.2, AC007637.1, AC007638.1, AC007652.1, AC007655.1, AC007656.2, AC007663.3, AC007663.4,
AC007671.1, AC007673.1, AC007686.2, AC007686.3, AC007687.1, AC007688.3, AC007728.3, AC007780.1, AC007786.2, AC007834.1, AC007849.1, AC007879.1, AC007879.3, AC007881.2, AC007881.3, AC007907.1, AC007922.1, AC007922.3, AC007923.1, AC007948.1, AC007950.1, AC007950.2, AC007953.1, AC007991.2, AC008050.1,
AC008063.2, AC008067.1, AC008080.3, AC008083.2, AC008083.3, AC008115.1, AC008115.2, AC008115.3, AC008147.1, AC008149.1, AC008154.2, AC008164.1, AC008250.2, AC008264.2, AC008269.1, AC008269.2, AC008277.1, AC008278.1, AC008280.3, AC008395.1, AC008403.3, AC008406.3, AC008415.1, AC008429.3, AC008434.1,
AC008438.2, AC008440.3, AC008443.4, AC008494.3, AC008507.2, AC008522.1, AC008537.2, AC008567.2, AC008569.1, AC008572.1, AC008574.1, AC008588.1, AC008592.2, AC008608.2, AC008622.2, AC008627.1, AC008632.1, AC008655.1, AC008663.3, AC008667.3, AC008667.4, AC008669.1, AC008676.1, AC008686.1, AC008703.1,
AC008708.1, AC008731.1, AC008734.1, AC008734.2, AC008735.1, AC008735.2, AC008738.1, AC008738.5, AC008738.6, AC008750.4, AC008750.5, AC008760.2, AC008761.2, AC008763.1, AC008764.6, AC008764.7, AC008780.1, AC008799.2, AC008805.2, AC008808.2, AC008840.1, AC008869.1, AC008871.1, AC008875.1, AC008878.4,
AC008883.1, AC008883.2, AC008895.1, AC008897.2, AC008897.3, AC008906.2, AC008914.1, AC008937.1, AC008945.1, AC008957.3, AC008966.2, AC008991.1, AC008992.1, AC009039.1, AC009054.2, AC009063.1, AC009065.1, AC009065.7, AC009075.1, AC009086.2, AC009087.1, AC009088.1, AC009088.2, AC009088.3, AC009093.2,
AC009093.4, AC009093.6, AC009097.3, AC009097.4, AC009117.2, AC009118.1, AC009118.2, AC009120.2, AC009120.5, AC009126.1, AC009133.2, AC009133.4, AC009135.1, AC009137.1, AC009137.2, AC009139.2, AC009154.1, AC009159.1, AC009163.7, AC009166.1, AC009227.2, AC009237.15, AC009248.2, AC009268.2, AC009269.3,
AC009292.2, AC009309.1, AC009318.2, AC009318.3, AC009320.1, AC009336.2, AC009387.1, AC009396.1, AC009403.2, AC009411.1, AC009432.1, AC009446.1, AC009464.1, AC009468.2, AC009480.1, AC009486.1, AC009495.1, AC009495.2, AC009495.3, AC009505.1, AC009509.2, AC009509.4, AC009511.1, AC009511.2, AC009522.1,
AC009531.1, AC009542.1, AC009560.1, AC009570.1, AC009630.2, AC009652.1, AC009654.1, AC009686.1, AC009720.1, AC009743.1, AC009779.5, AC009803.2, AC009803.3, AC009812.1, AC009831.1, AC009852.1, AC009902.3, AC009948.3, AC009950.1, AC009951.5, AC009961.1, AC009965.1, AC009974.1, AC009975.2, AC009996.1,
AC010105.1, AC010132.4, AC010157.1, AC010181.2, AC010185.1, AC010186.3, AC010198.1, AC010201.1, AC010201.2, AC010205.1, AC010261.1, AC010267.1, AC010271.2, AC010273.2, AC010280.1, AC010319.3, AC010319.4, AC010320.3, AC010320.4, AC010325.2, AC010327.5, AC010333.1, AC010333.3, AC010336.1, AC010401.2,
AC010424.3, AC010425.1, AC010445.1, AC010451.3, AC010463.3, AC010468.2, AC010486.1, AC010486.2, AC010487.3, AC010504.1, AC010519.1, AC010536.2, AC010542.4, AC010605.1, AC010632.1, AC010634.1, AC010654.1, AC010680.2, AC010680.4, AC010680.5, AC010719.1, AC010729.2, AC010731.2, AC010733.2, AC010735.1,
AC010735.2, AC010737.1, AC010761.1, AC010761.2, AC010761.3, AC010761.5, AC010761.6, AC010768.2, AC010776.2, AC010776.3, AC010834.3, AC010857.1, AC010883.1, AC010891.1, AC010894.3, AC010967.2, AC010969.1, AC010973.1, AC010973.2, AC010974.1, AC010976.1, AC010982.1, AC010983.1, AC010997.2, AC010997.3,
AC010997.5, AC010998.2, AC010999.1, AC011005.4, AC011120.1, AC011243.1, AC011287.2, AC011330.2, AC011333.1, AC011337.1, AC011352.1, AC011369.1, AC011373.1, AC011442.1, AC011445.2, AC011450.1, AC011451.1, AC011455.1, AC011456.1, AC011462.2, AC011468.1, AC011468.3, AC011468.5, AC011472.4, AC011474.3,
AC011481.1, AC011491.2, AC011498.1, AC011498.3, AC011500.3, AC011509.1, AC011510.1, AC011511.3, AC011516.1, AC011518.1, AC011524.1, AC011524.2, AC011525.1, AC011586.1, AC011591.1, AC011601.1, AC011611.2, AC011632.2, AC011726.2, AC011726.3, AC011731.1, AC011753.2, AC011754.1, AC011773.2, AC011815.1,
AC011815.2, AC011816.2, AC011825.2, AC011840.3, AC011891.2, AC011897.1, AC011939.2, AC011990.1, AC012055.1, AC012055.2, AC012065.1, AC012065.3, AC012170.2, AC012170.3, AC012181.1, AC012181.2, AC012213.4, AC012306.2, AC012307.1, AC012313.7, AC012313.9, AC012339.1, AC012358.1, AC012358.3, AC012366.1,
AC012368.1, AC012404.2, AC012409.1, AC012409.4, AC012435.3, AC012442.2, AC012464.2, AC012464.3, AC012467.1, AC012467.2, AC012485.1, AC012485.2, AC012501.2, AC012506.2, AC012506.3, AC012507.3, AC012508.2, AC012555.2, AC012557.2, AC012560.1, AC012564.1, AC012615.1, AC012640.1, AC012645.2, AC012653.2,
AC012668.1, AC012668.2, AC012676.3, AC013286.1, AC013356.2, AC013356.3, AC013394.1, AC013401.1, AC013403.2, AC013451.2, AC013452.2, AC013546.1, AC013553.4, AC013565.3, AC013640.1, AC013652.2, AC013724.1, AC013727.1, AC013731.1, AC013733.1, AC013762.1, AC015522.1, AC015540.1, AC015563.1, AC015631.1,
AC015712.1, AC015712.7, AC015722.1, AC015726.1, AC015726.2, AC015795.1, AC015802.1, AC015802.4, AC015802.5, AC015813.1, AC015813.4, AC015849.2, AC015849.3, AC015871.4, AC015878.2, AC015908.2, AC015909.4, AC015911.2, AC015911.3, AC015911.9, AC015912.1, AC015912.3, AC015923.1, AC015936.2, AC015967.1,
AC015987.1, AC016027.1, AC016257.1, AC016405.1, AC016405.2, AC016526.4, AC016542.1, AC016550.1, AC016556.1, AC016598.1, AC016687.2, AC016716.2, AC016717.1, AC016717.2, AC016722.3, AC016737.1, AC016738.1, AC016745.2, AC016746.1, AC016747.3, AC016751.1, AC016751.2, AC016773.1, AC016831.1, AC016876.3,
AC016885.2, AC016907.2, AC016949.1, AC016993.1, AC016994.1, AC017002.1, AC017006.1, AC017015.2, AC017048.3, AC017053.1, AC017067.1, AC017076.1, AC017083.1, AC017083.2, AC017100.1, AC017104.1, AC017104.3, AC018359.1, AC018410.2, AC018442.2, AC018495.1, AC018511.2, AC018521.2, AC018521.3, AC018521.6,
AC018521.7, AC018552.2, AC018553.1, AC018558.3, AC018616.1, AC018638.7, AC018648.1, AC018653.3, AC018730.1, AC018731.1, AC018742.1, AC018761.2, AC018767.3, AC018926.1, AC018926.3, AC018953.1, AC019080.5, AC019130.1, AC019131.1, AC019131.2, AC019185.2, AC019186.1, AC019193.2, AC019197.1, AC019209.1,
AC019209.3, AC019211.1, AC019254.1, AC019254.2, AC019349.1, AC020551.1, AC020558.1, AC020611.2, AC020651.1, AC020656.1, AC020656.2, AC020658.3, AC020658.4, AC020658.5, AC020659.2, AC020661.2, AC020703.1, AC020719.1, AC020743.3, AC020765.2, AC020891.1, AC020891.2, AC020897.1, AC020900.1, AC020910.5,
AC020913.1, AC020914.1, AC020917.2, AC020917.3, AC020922.4, AC020931.1, AC020934.2, AC020978.4, AC020978.5, AC020978.6, AC021016.3, AC021146.12, AC021188.1, AC021192.1, AC021224.1, AC021242.3, AC021351.1, AC021382.1, AC021439.1, AC021483.2, AC021491.1, AC021491.3, AC021594.1, AC021594.2, AC021678.2,
AC021860.1, AC021979.1, AC021979.2, AC022001.2, AC022007.1, AC022034.4, AC022039.1, AC022079.2, AC022081.1, AC022098.2, AC022098.4, AC022140.1, AC022144.1, AC022145.1, AC022146.2, AC022154.1, AC022182.1, AC022196.1, AC022201.2, AC022211.1, AC022211.3, AC022296.4, AC022306.2, AC022336.2, AC022364.1,
AC022382.1, AC022395.1, AC022441.2, AC022447.3, AC022447.5, AC022469.2, AC022498.1, AC022509.3, AC022509.4, AC022511.1, AC022535.1, AC022596.2, AC022613.2, AC022679.2, AC022706.1, AC022778.1, AC022784.3, AC022784.6, AC022884.1, AC022893.1, AC022898.2, AC022916.1, AC022916.4, AC022960.1, AC022973.4,
AC023034.1, AC023043.4, AC023051.1, AC023115.1, AC023128.1, AC023137.1, AC023158.1, AC023194.3, AC023200.1, AC023202.1, AC023302.1, AC023310.4, AC023347.1, AC023389.1, AC023421.1, AC023421.2, AC023442.2, AC023442.3, AC023481.1, AC023509.3, AC023632.5, AC023669.1, AC023669.2, AC023762.1, AC023790.2,
AC023794.6, AC023866.2, AC023906.3, AC023908.1, AC024075.1, AC024075.3, AC024084.1, AC024132.1, AC024257.1, AC024267.6, AC024270.2, AC024451.4, AC024563.1, AC024575.1, AC024610.2, AC024614.4, AC024651.2, AC024681.2, AC024909.1, AC024941.1, AC025031.3, AC025038.1, AC025048.1, AC025154.1, AC025162.2,
AC025165.4, AC025165.5, AC025171.5, AC025174.1, AC025187.1, AC025244.2, AC025253.1, AC025259.1, AC025262.1, AC025280.1, AC025283.2, AC025287.2, AC025287.3, AC025300.1, AC025366.1, AC025370.1, AC025423.1, AC025423.4, AC025430.1, AC025437.3, AC025442.1, AC025465.1, AC025465.3, AC025465.4, AC025475.1,
AC025539.1, AC025566.1, AC025575.1, AC025576.1, AC025580.3, AC025627.1, AC025754.1, AC025766.1, AC025810.1, AC025811.1, AC025822.2, AC025871.2, AC025887.1, AC025947.1, AC026108.1, AC026124.2, AC026191.1, AC026202.2, AC026202.3, AC026316.2, AC026320.1, AC026333.3, AC026347.1, AC026356.2, AC026358.1,
AC026367.2, AC026367.3, AC026391.1, AC026401.1, AC026401.2, AC026414.1, AC026461.3, AC026462.4, AC026464.2, AC026470.2, AC026471.1, AC026471.4, AC026474.1, AC026495.1, AC026523.1, AC026688.2, AC026691.1, AC026726.1, AC026741.1, AC026780.1, AC026782.1, AC026785.2, AC026785.3, AC026787.1, AC026803.1,
AC026803.2, AC027031.1, AC027031.2, AC027045.2, AC027088.2, AC027097.2, AC027117.1, AC027228.2, AC027237.4, AC027277.2, AC027279.1, AC027281.1, AC027307.1, AC027335.1, AC027338.2, AC027343.1, AC027449.1, AC027575.2, AC027601.3, AC027644.3, AC027682.4, AC027682.6, AC027698.1, AC027763.2, AC027801.1,
AC027801.4, AC027804.1, AC034102.3, AC034102.6, AC034187.1, AC034195.1, AC034206.1, AC034223.1, AC034223.2, AC034226.1, AC034229.2, AC034229.3, AC034229.4, AC034234.1, AC034238.3, AC034245.1, AC036101.1, AC036176.3, AC036222.1, AC037459.2, AC037486.1, AC037487.1, AC039056.1, AC040170.1, AC040174.1,
AC040174.2, AC040896.1, AC040904.1, AC040914.1, AC040936.1, AC044798.1, AC044798.2, AC044839.2, AC044849.1, AC046130.2, AC048341.2, AC048387.1, AC051619.6, AC051619.7, AC051619.8, AC051649.1, AC053503.5, AC055717.2, AC055811.1, AC055811.3, AC060765.1, AC060766.4, AC061709.2, AC062015.1, AC062032.1,
AC062037.2, AC062039.1, AC063923.2, AC063926.1, AC063947.1, AC063948.1, AC063962.1, AC063965.1, AC063977.6, AC064801.1, AC064802.1, AC064805.1, AC064807.3, AC064807.4, AC064836.2, AC064836.3, AC064874.1, AC066595.1, AC066612.2, AC067747.1, AC067750.1, AC067817.2, AC067930.1, AC068025.1, AC068058.1,
AC068134.2, AC068135.2, AC068189.1, AC068196.1, AC068205.1, AC068205.2, AC068234.3, AC068295.1, AC068308.1, AC068389.1, AC068389.2, AC068389.3, AC068418.1, AC068473.5, AC068594.1, AC068599.1, AC068672.1, AC068672.3, AC068675.1, AC068724.1, AC068726.1, AC068790.2, AC068790.3, AC068790.4, AC068790.5,
AC068790.7, AC068792.1, AC068831.6, AC068880.3, AC068888.2, AC068898.2, AC068944.1, AC068985.1, AC069079.1, AC069114.1, AC069120.1, AC069148.1, AC069185.1, AC069209.1, AC069213.1, AC069234.1, AC069234.5, AC069287.3, AC069503.3, AC069542.2, AC072062.1, AC073046.1, AC073052.2, AC073133.2, AC073218.1,
AC073257.1, AC073263.1, AC073263.2, AC073283.2, AC073288.1, AC073288.2, AC073314.1, AC073316.2, AC073321.1, AC073326.1, AC073333.1, AC073342.2, AC073359.2, AC073367.1, AC073389.1, AC073409.1, AC073429.1, AC073429.2, AC073476.3, AC073486.1, AC073525.1, AC073530.1, AC073539.1, AC073539.3, AC073575.1,
AC073626.1, AC073641.1, AC073651.1, AC073655.2, AC073657.1, AC073842.1, AC073842.2, AC073848.1, AC073869.3, AC073878.2, AC073896.4, AC073896.5, AC073957.1, AC073964.1, AC073987.1, AC074011.1, AC074031.1, AC074032.1, AC074050.2, AC074052.2, AC074099.1, AC074131.1, AC074138.1, AC074183.1, AC074194.1,
AC074212.1, AC074237.1, AC074254.1, AC074257.1, AC074286.1, AC074327.1, AC074344.2, AC074389.3, AC076968.1, AC077690.1, AC078789.1, AC078795.1, AC078795.2, AC078802.1, AC078814.1, AC078828.1, AC078846.1, AC078850.2, AC078851.1, AC078852.2, AC078880.1, AC078882.1, AC078883.2, AC078905.1, AC078906.1,
AC078909.1, AC078922.1, AC078929.1, AC078962.1, AC078962.3, AC079070.1, AC079148.1, AC079171.1, AC079174.1, AC079193.2, AC079203.2, AC079210.1, AC079226.1, AC079226.2, AC079248.1, AC079305.1, AC079305.3, AC079310.1, AC079313.2, AC079315.1, AC079322.1, AC079336.1, AC079349.1, AC079352.1, AC079354.2,
AC079362.1, AC079380.1, AC079384.1, AC079385.3, AC079414.3, AC079447.1, AC079466.2, AC079584.2, AC079598.1, AC079610.2, AC079684.1, AC079760.1, AC079763.1, AC079790.1, AC079793.1, AC079834.2, AC079866.2, AC079906.1, AC079910.1, AC079915.1, AC079943.1, AC079949.1, AC079949.2, AC080013.5, AC080038.2,
AC080075.1, AC080078.1, AC080078.2, AC080129.1, AC082651.4, AC083799.1, AC083801.2, AC083806.2, AC083836.1, AC083841.3, AC083843.2, AC083843.3, AC083880.1, AC083900.1, AC083964.1, AC084018.1, AC084018.2, AC084024.1, AC084024.3, AC084030.1, AC084036.1, AC084082.1, AC084117.1, AC084125.1, AC084149.1,
AC084262.1, AC084291.1, AC084346.1, AC084357.2, AC084398.2, AC084756.1, AC084757.2, AC084781.2, AC084782.3, AC084809.1, AC084864.1, AC084871.1, AC087164.1, AC087190.2, AC087222.1, AC087235.2, AC087239.1, AC087242.1, AC087257.1, AC087276.2, AC087276.3, AC087284.1, AC087286.1, AC087289.2, AC087318.1,
AC087362.1, AC087388.1, AC087392.5, AC087430.1, AC087463.4, AC087477.3, AC087477.5, AC087501.1, AC087501.2, AC087518.1, AC087521.1, AC087521.3, AC087521.4, AC087565.1, AC087620.1, AC087623.1, AC087623.2, AC087623.3, AC087721.1, AC087741.2, AC087749.2, AC087752.3, AC087752.4, AC087855.1, AC087893.2,
AC089998.4, AC090044.1, AC090109.1, AC090115.1, AC090116.1, AC090125.1, AC090150.2, AC090181.2, AC090186.1, AC090193.1, AC090206.1, AC090213.1, AC090220.1, AC090229.1, AC090241.3, AC090286.1, AC090337.1, AC090340.1, AC090360.1, AC090398.1, AC090409.1, AC090457.1, AC090503.2, AC090518.1, AC090539.1,
AC090559.2, AC090578.2, AC090589.3, AC090607.5, AC090617.1, AC090617.2, AC090617.3, AC090618.1, AC090630.1, AC090679.2, AC090680.1, AC090772.1, AC090772.2, AC090774.2, AC090791.1, AC090802.1, AC090826.2, AC090844.2, AC090912.1, AC090922.1, AC090948.2, AC090971.1, AC090993.1, AC091027.1, AC091057.4,
AC091059.1, AC091062.1, AC091133.3, AC091151.1, AC091152.2, AC091173.1, AC091179.1, AC091180.5, AC091182.2, AC091212.1, AC091231.1, AC091271.1, AC091489.1, AC091493.1, AC091563.1, AC091564.3, AC091588.1, AC091588.2, AC091685.1, AC091730.1, AC091769.2, AC091820.2, AC091849.2, AC091860.2, AC091946.2,
AC091962.1, AC091965.1, AC091979.1, AC091979.2, AC091987.1, AC092059.1, AC092067.1, AC092068.1, AC092068.3, AC092070.4, AC092078.1, AC092117.1, AC092119.2, AC092119.3, AC092120.1, AC092125.1, AC092130.1, AC092138.1, AC092140.1, AC092142.2, AC092143.2, AC092159.3, AC092162.2, AC092265.1, AC092316.1,
AC092336.1, AC092354.1, AC092354.2, AC092364.1, AC092376.2, AC092422.1, AC092431.1, AC092435.1, AC092436.3, AC092440.1, AC092468.1, AC092484.1, AC092535.4, AC092542.1, AC092546.1, AC092574.2, AC092590.1, AC092611.2, AC092620.1, AC092620.2, AC092652.2, AC092673.1, AC092675.1, AC092681.2, AC092687.2,
AC092687.3, AC092720.1, AC092756.1, AC092757.2, AC092757.3, AC092794.2, AC092802.2, AC092807.2, AC092807.3, AC092813.1, AC092916.1, AC092920.1, AC092925.1, AC092941.1, AC092941.2, AC092944.1, AC092953.2, AC092966.1, AC093010.2, AC093010.3, AC093025.1, AC093074.1, AC093083.1, AC093152.1, AC093157.2,
AC093158.1, AC093206.1, AC093227.1, AC093248.1, AC093249.2, AC093281.1, AC093283.1, AC093297.1, AC093388.1, AC093423.2, AC093424.1, AC093459.1, AC093484.2, AC093484.4, AC093503.1, AC093503.2, AC093510.2, AC093512.1, AC093523.1, AC093534.2, AC093536.2, AC093627.1, AC093627.3, AC093639.1, AC093677.2,
AC093689.1, AC093702.1, AC093722.1, AC093732.1, AC093732.2, AC093752.2, AC093763.1, AC093766.1, AC093788.1, AC093802.2, AC093810.1, AC093821.1, AC093843.1, AC093857.1, AC093864.1, AC093865.1, AC093879.2, AC093904.1, AC093911.1, AC095032.2, AC095057.2, AC095059.1, AC096543.1, AC096564.2, AC096586.1,
AC096586.2, AC096588.1, AC096631.1, AC096639.1, AC096649.1, AC096669.1, AC096708.2, AC096734.1, AC096736.1, AC096745.2, AC096759.2, AC096920.1, AC096947.1, AC096996.2, AC097358.2, AC097372.1, AC097372.2, AC097461.1, AC097478.1, AC097480.1, AC097491.1, AC097505.1, AC097518.1, AC097532.2, AC097535.1,
AC097639.1, AC097641.2, AC097716.1, AC098614.1, AC098679.1, AC098798.1, AC098850.2, AC098868.1, AC098934.4, AC099063.1, AC099066.1, AC099313.1, AC099314.1, AC099329.1, AC099329.2, AC099343.2, AC099344.2, AC099487.1, AC099499.1, AC099509.2, AC099518.2, AC099524.1, AC099541.1, AC099542.1, AC099550.1,
AC099554.1, AC099681.2, AC099684.3, AC099687.1, AC099811.4, AC100763.1, AC100768.1, AC100775.1, AC100778.3, AC100781.1, AC100791.1, AC100791.2, AC100793.2, AC100793.4, AC100801.1, AC100814.1, AC100827.3, AC100830.2, AC100830.3, AC100835.1, AC100844.1, AC100848.1, AC100861.2, AC100863.1, AC100872.2,
AC102953.2, AC103591.3, AC103681.2, AC103691.2, AC103702.1, AC103724.3, AC103726.1, AC103739.1, AC103739.2, AC103740.2, AC103764.1, AC103769.1, AC103808.2, AC103843.1, AC103853.1, AC103855.3, AC103858.2, AC103876.1, AC103949.1, AC103952.1, AC103987.2, AC103993.1, AC104012.1, AC104036.1, AC104063.1,
AC104066.3, AC104071.1, AC104072.1, AC104113.1, AC104117.3, AC104123.1, AC104129.1, AC104151.1, AC104211.3, AC104232.2, AC104316.2, AC104365.3, AC104389.5, AC104393.1, AC104411.1, AC104458.1, AC104461.1, AC104506.1, AC104532.2, AC104534.1, AC104564.5, AC104640.1, AC104653.2, AC104662.2, AC104695.3,
AC104695.4, AC104777.1, AC104785.1, AC104793.1, AC104794.5, AC104803.1, AC104823.1, AC104836.1, AC104961.1, AC104982.2, AC104984.3, AC104984.5, AC105020.2, AC105020.6, AC105031.2, AC105094.1, AC105094.2, AC105137.2, AC105150.1, AC105180.1, AC105206.1, AC105271.1, AC105275.1, AC105275.2, AC105290.1,
AC105362.1, AC105398.1, AC105460.1, AC105914.2, AC106028.2, AC106028.4, AC106037.3, AC106053.1, AC106730.1, AC106739.1, AC106754.1, AC106791.2, AC106820.4, AC106822.1, AC106873.1, AC106874.1, AC106892.1, AC106895.1, AC106900.1, AC107021.1, AC107029.2, AC107068.1, AC107072.1, AC107074.1, AC107081.2,
AC107308.1, AC107396.1, AC107463.1, AC107884.2, AC107892.1, AC107909.2, AC107952.2, AC107980.1, AC107993.1, AC108051.1, AC108066.1, AC108067.1, AC108097.1, AC108125.1, AC108134.2, AC108134.3, AC108136.1, AC108448.1, AC108449.2, AC108462.1, AC108463.2, AC108463.3, AC108472.1, AC108482.1, AC108488.2,
AC108673.3, AC108681.1, AC108704.1, AC108721.1, AC108727.1, AC108751.4, AC108752.1, AC108863.2, AC108868.1, AC108868.2, AC109347.2, AC109349.1, AC109439.2, AC109462.1, AC109464.1, AC109471.1, AC109492.1, AC109597.2, AC109809.1, AC109992.2, AC110011.1, AC110058.1, AC110285.5, AC110491.1, AC110597.1,
AC110603.1, AC110716.1, AC110751.1, AC110769.1, AC110769.2, AC110800.1, AC111149.1, AC111149.2, AC111152.2, AC111170.1, AC111182.1, AC111198.1, AC112187.3, AC112211.1, AC112219.2, AC112220.2, AC112236.2, AC112503.2, AC112512.1, AC112721.2, AC112907.3, AC113133.1, AC113139.1, AC113145.1, AC113146.1,
AC113331.1, AC113346.1, AC113355.1, AC113386.1, AC113398.2, AC113418.1, AC113608.2, AC114271.1, AC114284.1, AC114321.1, AC114401.1, AC114488.3, AC114489.1, AC114501.3, AC114550.3, AC114730.1, AC114730.2, AC114741.1, AC114776.1, AC114803.1, AC114808.1, AC114814.1, AC114954.1, AC114956.1, AC114956.3,
AC114980.1, AC115102.1, AC115618.1, AC116021.1, AC116025.2, AC116035.1, AC116036.2, AC116158.2, AC116312.1, AC116348.3, AC116351.2, AC116609.2, AC116913.1, AC117373.1, AC117383.1, AC117386.2, AC117394.2, AC117430.1, AC117460.1, AC117462.1, AC117473.1, AC117498.1, AC117503.1, AC117522.2, AC117569.1,
AC117945.1, AC118345.1, AC118553.1, AC118555.1, AC118653.1, AC118658.1, AC118754.2, AC118755.1, AC118755.2, AC119403.1, AC119427.1, AC119800.1, AC119868.2, AC120024.1, AC120036.4, AC120042.1, AC120053.1, AC120114.2, AC120349.1, AC120498.9, AC121154.1, AC121338.1, AC121338.2, AC121757.1, AC121761.2,
AC121764.1, AC122134.1, AC122683.1, AC122694.1, AC123023.1, AC123595.1, AC123595.2, AC123768.2, AC123912.2, AC124016.2, AC124045.1, AC124067.4, AC124069.1, AC124276.1, AC124283.1, AC124312.4, AC124312.5, AC124319.2, AC124784.1, AC124861.1, AC125257.1, AC125494.1, AC125494.3, AC125603.1, AC125603.4,
AC125611.3, AC125613.1, AC126121.2, AC126323.5, AC126323.6, AC126407.1, AC126696.1, AC126773.3, AC126773.6, AC127002.2, AC127024.2, AC127024.4, AC127459.1, AC127496.3, AC127496.5, AC127522.1, AC128687.2, AC128707.1, AC128709.1, AC128709.3, AC129492.2, AC129807.1, AC130324.1, AC130324.2, AC130371.1,
AC130415.1, AC130456.4, AC130456.5, AC130710.1, AC131009.2, AC131094.1, AC131159.1, AC131159.2, AC131235.3, AC131238.1, AC131254.2, AC131391.1, AC131934.1, AC131956.1, AC132192.1, AC132807.1, AC132872.1, AC132872.2, AC133065.1, AC133106.1, AC133480.1, AC133550.3, AC133634.1, AC133644.2, AC133865.1,
AC133919.2, AC134043.2, AC134312.6, AC134349.1, AC134508.1, AC134682.1, AC134775.1, AC135012.1, AC135048.2, AC135048.3, AC135050.1, AC135050.4, AC135050.5, AC135166.1, AC135178.4, AC135279.4, AC135371.1, AC135782.3, AC136443.3, AC136475.5, AC136475.7, AC136489.1, AC136618.1, AC136628.1, AC137579.1,
AC137579.2, AC137590.1, AC137590.2, AC137630.3, AC137834.2, AC137936.1, AC138028.6, AC138057.1, AC138123.1, AC138207.4, AC138230.1, AC138331.1, AC138393.3, AC138466.1, AC138761.1, AC138761.4, AC139149.1, AC139493.2, AC139530.1, AC139530.3, AC139718.1, AC139718.2, AC139720.2, AC139887.1, AC139887.3,
AC140118.1, AC141002.1, AC142472.1, AC144450.1, AC144521.1, AC144836.1, AC145141.2, AC145207.2, AC145207.7, AC145285.3, AC145285.6, AC145423.2, AC145423.3, AC147067.1, AC211476.2, AC231533.1, AC233702.5, AC233702.7, AC233976.1, AC233992.3, AC234775.3, AC239800.2, AC241644.1, AC242426.2, AC242426.3,
AC242842.1, AC242988.1, AC243571.2, AC243585.1, AC243585.2, AC243654.3, AC243773.1, AC243829.1, AC243829.2, AC243960.3, AC243965.2, AC243967.3, AC244034.2, AC244100.2, AC244453.2, AC244517.11, AC244517.12, AC244517.4, AC244517.7, AC244517.9, AC245014.1, AC245014.3, AC245036.5, AC245041.2, AC245052.1
